Organism: Homo sapiens
Source: ChEA3 tissue library, heart
Content: genes co-expressed with the factor in samples of this tissue

Co-expressed genes (300):
RIC1, TK2, ZNF343, CCDC157, ZNF790, BCDIN3D, DNAJB12, COG8, HTR7P1, ZNF275, EIF2AK3, AMMECR1L, METTL6, ZNF433, FAS, ARMC5, PDCD6, NAF1, SPTY2D1, TBC1D23, HSPA13, ZSCAN32, H2BP2, UNC119B, TAF1A,
STXBP5, FAM216A, ELOA, ZNF699, CUL9, JRKL, TIGD6, RNF185, ZNF487, MIA2, HDX, STX6, ZNF773, FBXL13, ZBTB1, TMEM42, NANP, BCL10, L3HYPDH, MDM2, PPFIA1, TEPSIN, ARHGAP11B, WASHC5, EDRF1,
ZNF547, CCDC127, ZNF304, UHRF2, METTL15, SLC25A15, POLR1E, WDR81, HELZ2, CHM, CHUK, ZNF410, SLC9A7, C5orf34, SATB2, PRDM4, H2BC12L, RP11-211G3.2, FADD, CTD-3092A11.1, DHX29, AMFR, ZNF586, ZNF28, ALG14,
MGAT2, DYRK3, KCTD11, ZDHHC20, ZNF140, COPB1, MFAP3, APOBEC3F, CDC42SE1, MNT, HEATR3, SMURF1, NCAPD3, BLTP2, BET1, PIGB, POFUT1, DCTN5, SEPHS2, ZNF133, RCC1, IMP3, METTL1, SHLD2, ZNF816,
MINDY4, NOL10, CEP170, RTL1, ZNF75D, ACVR2A, TMF1, SETMAR, ZNF14, UBE2Q2, CYP2U1, FAM13A, XPC, CSNK1A1, TPTE2P5, NSUN3, MON1B, MED18, ZNF599, YPEL4, LL22NC03-80A10.6, CHSY3, GNB4, ESYT1, GANC,
AKAP10, SLC71A2, BACH1, CDC40, TRIM37, RUNX2, LRRC37A17P, ZNF322, FAM168A, MED6, WRN, ITPRIPL2, C8orf48, EFR3B, ODF2, CIMIP6, RPL7L1, ANKFY1, CCDC89, ACTRT3, ZNF565, DNM1P46, PHLPP2, CSNK1G1, CFAP157,
MICB, CATIP, ZNF543, RETREG3, SLC38A9, HSPA14, RP2, ZNF701, CATSPERE, ZBTB35, UST, ARID5B, FBXW8, STARD13, STAM, SEC22B, NBPF3, TMED7-TICAM2, FAF2, FOXL1, MORC3, H2BC5, PMS2CL, COPG1, TBC1D19,
KCTD16, PMS2P1, SAP30, API5, LARP6, C2orf42, SHQ1, HYAL3, ODAD1, SLC25A51, LPXN, BORCS5, CREB1, ZRANB1, CYB5D2, PARP4, KIF13B, CTD-3138B18.4, ZNF845, TGDS, ZNF563, GALNT7, CTTNBP2NL, NAALADL2, YY1,
TMEM256-PLSCR3, SFXN5, ARAP2, KLHL11, ATL3, APPBP2, ERCC8, ZNF44, CHIC2, SLC30A7, EHBP1, H4C16, TRIM39, RDH11, DNMBP, DCUN1D3, PRRT3, CTD-2331H12.8, TIMM23B, RCN1, LINC00680, ZNF225, PTPN9, SEPTIN7P9, AMPD2,
CERS2, TMEM260, EAF1, SKIC8, CH17-270A2.2, TCP11L1, QRICH1, TTC5, MATN1, LSM11, TBC1D2B, CSNK2A1, PLA2G15, ZNF263, THAP9, H2BC20P, ZHX3, SLC50A1, DYNC1H1, GALNT2, GUSBP1, RAB11FIP5, OS9, KTI12, ERMAP,
ZNF230, PDP2, TRPV2, CDYL2, MCM3AP, ZNF416, FAM220A, RP3-449O17.1, ATP2C1, TAB3, KPNA6, SLC35G2, BET1L, TANGO6, RP11-488L18.4, ZSWIM8, XYLT1, DTD2, ITCH, GOLM2, ZSCAN20, ZCCHC7, KLHL5, RPS18P9, LONP2,
FBXL2, KRABD4, ZNF256, TMEM44, ZNF578, MAP4K5, MTERF1, GNPNAT1, H2BC15, ANXA4, WASHC2C, BANP, ATP10D, ANKRD6, MIER3, DUSP18, RSRC1, CENPBD2P, MED27, NTF3, DHX57, TTC39C, IFT70B, MFAP3L, USP6NL

Transcription factor: ZNF79 (zinc finger protein 79)
